# MKK6

Organism: Homo sapiens
Source: Harmonizome dataset Kinase Library Tyrosine Kinome Atlas
Set type: kinase
Association: substrate-kinase associations from high-thorughput and low-thoroughput phosphoproteomics data
Measurement: protein expression by mass spectrometry

Genes (100):
- RNF2 (ring finger protein 2)
- CAPN1 (calpain 1)
- PELP1 (proline, glutamate and leucine rich protein 1)
- PGRMC2 (progesterone receptor membrane component 2)
- SF3A3 (splicing factor 3a subunit 3)
- GOLIM4 (golgi integral membrane protein 4)
- PRKACB (protein kinase cAMP-activated catalytic subunit beta)
- MLEC (malectin)
- SH3BP2 (SH3 domain binding protein 2)
- CEP43 (centrosomal protein 43)
- EPC2 (enhancer of polycomb 2)
- DYNC1LI2 (dynein cytoplasmic 1 light intermediate chain 2)
- DPF2 (double PHD fingers 2)
- LCP2 (lymphocyte cytosolic protein 2)
- OSTF1 (osteoclast stimulating factor 1)
- HTATSF1 (HIV-1 Tat specific factor 1)
- SLC4A1 (solute carrier family 4 member 1 (Diego blood group))
- SUGP1 (SURP and G-patch domain containing 1)
- POLR1A (RNA polymerase I subunit A)
- CEP162 (centrosomal protein 162)
- PDCD5 (programmed cell death 5)
- SLC4A1AP (solute carrier family 4 member 1 adaptor protein)
- MPLKIP (M-phase specific PLK1 interacting protein)
- STRIP1 (striatin interacting protein 1)
- GOLM1 (golgi membrane protein 1)
- ARID4B (AT-rich interaction domain 4B)
- ABCC2 (ATP binding cassette subfamily C member 2)
- SLC12A5 (solute carrier family 12 member 5)
- SHD (Src homology 2 domain containing transforming protein D)
- GPATCH11 (G-patch domain containing 11)
- POLR1C (RNA polymerase I and III subunit C)
- CCDC124 (coiled-coil domain containing 124)
- IPO8 (importin 8)
- CSNK1A1 (casein kinase 1 alpha 1)
- CSNK1A1L (casein kinase 1 alpha 1 like)
- ZNF598 (zinc finger protein 598, E3 ubiquitin ligase)
- SNCA (synuclein alpha)
- PRNP (prion protein (Kanno blood group))
- THEMIS2 (thymocyte selection associated family member 2)
- SPTLC2 (serine palmitoyltransferase long chain base subunit 2)
- NDUFB7 (NADH:ubiquinone oxidoreductase subunit B7)
- AP3B1 (adaptor related protein complex 3 subunit beta 1)
- PLPP2 (phospholipid phosphatase 2)
- ZNF121 (zinc finger protein 121)
- OTUD5 (OTU deubiquitinase 5)
- GNAI2 (G protein subunit alpha i2)
- SOX5 (SRY-box transcription factor 5)
- RBM6 (RNA binding motif protein 6)
- PHF14 (PHD finger protein 14)
- EPS15 (epidermal growth factor receptor pathway substrate 15)
- VPS50 (VPS50 subunit of EARP/GARPII complex)
- USP25 (ubiquitin specific peptidase 25)
- CDC42EP1 (CDC42 effector protein 1)
- CDC42EP4 (CDC42 effector protein 4)
- CNOT2 (CCR4-NOT transcription complex subunit 2)
- WRNIP1 (WRN helicase interacting protein 1)
- SPIRE1 (spire type actin nucleation factor 1)
- F5 (coagulation factor V)
- YEATS2 (YEATS domain containing 2)
- GYG1 (glycogenin 1)
- ARG1 (arginase 1)
- CLIC5 (CLIC family member 5)
- TSC22D2 (TSC22 domain family member 2)
- HEMGN (hemogen)
- CHD3 (chromodomain helicase DNA binding protein 3)
- SLC41A2 (solute carrier family 41 member 2)
- POMGNT1 (protein O-linked mannose N-acetylglucosaminyltransferase 1 (beta 1,2-))
- IVL (involucrin)
- VCP (valosin containing protein)
- NDUFC2 (NADH:ubiquinone oxidoreductase subunit C2)
- NIBAN2 (niban apoptosis regulator 2)
- RIC8A (RIC8 guanine nucleotide exchange factor A)
- RBM8A (RNA binding motif protein 8A)
- LLGL2 (LLGL scribble cell polarity complex component 2)
- RCN2 (reticulocalbin 2)
- PSMB4 (proteasome 20S subunit beta 4)
- BID (BH3 interacting domain death agonist)
- HYPK (huntingtin interacting protein K)
- BRD2 (bromodomain containing 2)
- SETD2 (SET domain containing 2, histone lysine methyltransferase)
- PYGL (glycogen phosphorylase L)
- PWP1 (PWP1 homolog, endonuclein)
- BCKDHA (branched chain keto acid dehydrogenase E1 subunit alpha)
- PKN1 (protein kinase N1)
- DYNC1LI1 (dynein cytoplasmic 1 light intermediate chain 1)
- AKR1C3 (aldo-keto reductase family 1 member C3)
- CFAP298 (cilia and flagella associated protein 298)
- WASHC2C (WASH complex subunit 2C)
- WASHC2A (WASH complex subunit 2A)
- PTPN23 (protein tyrosine phosphatase non-receptor type 23)
- STEAP1 (STEAP family member 1)
- OTULIN (OTU deubiquitinase with linear linkage specificity)
- PDS5B (PDS5 cohesin associated factor B)
- CLASP2 (cytoplasmic linker associated protein 2)
- KIF1C (kinesin family member 1C)
- CENPF (centromere protein F)
- DNAJC21 (DnaJ heat shock protein family (Hsp40) member C21)
- ZSCAN25 (zinc finger and SCAN domain containing 25)
- ZNF326 (zinc finger protein 326)
- NOAZFP (nucleolar atypical zinc finger)
